microRNA set: endothelial microparticle (GO:0072563)
Species: Homo sapiens
Database: miEAA, GO Annotations mature

microRNAs (1):
hsa-miR-503-5p
